site-specific DNA-methyltransferase (adenine-specific) activity
Sus scrofa, Gene Ontology annotations

Catalysis of the reaction: S-adenosyl-L-methionine + DNA adenine = S-adenosyl-L-homocysteine + DNA 6-methylaminopurine.

Identifier: GO:0009007
Parent terms: is a S-adenosylmethionine-dependent methyltransferase activity; is a DNA-methyltransferase activity
Aspect: molecular function
Evidence codes: IBA biological aspect of ancestor; IEA electronic annotation

Genes annotated directly (2):
- HEMK2 (HemK methyltransferase 2, ETF1 glutamine and histone H4 lysine): enables, IEA
- METTL4 (methyltransferase 4, N6-adenosine): enables, IBA; IEA
